# WRKY50 binding targets (part 2 of 2)

Organism: Arabidopsis thaliana
Source: Plant Cistrome DAP-seq (O'Malley et al. 2016)
Assay: DAP-seq on native, methylated leaf genomic DNA
Peaks: 13630
Target rule: peak summit from 1,000 bp upstream to 200 bp downstream of the gene start

Genes with a peak near their start, continued:
AT4G11216, AT4G11350, AT4G11390, AT4G11393, AT4G11400, AT4G11440, AT4G11521, AT4G11550, AT4G11610, AT4G11630, AT4G11655, AT4G11670, AT4G11680, AT4G11690, AT4G11790, AT4G11845, AT4G11860, AT4G11870, AT4G11876, AT4G11900, AT4G11930, AT4G11950, AT4G11990, AT4G12010, AT4G12090,
AT4G12115, AT4G12220, AT4G12230, AT4G12790, AT4G12870, AT4G13000, AT4G13010, AT4G13330, AT4G13500, AT4G13550, AT4G13615, AT4G13690, AT4G13720, AT4G13820, AT4G13860, AT4G13955, AT4G13965, AT4G13968, AT4G13970, AT4G14190, AT4G14290, AT4G14300, AT4G14305, AT4G14368, AT4G14370,
AT4G14385, AT4G14390, AT4G14450, AT4G14615, AT4G14746, AT4G14819, AT4G14990, AT4G15000, AT4G15053, AT4G15070, AT4G15430, AT4G15563, AT4G15670, AT4G15720, AT4G15755, AT4G16080, AT4G16090, AT4G16141, AT4G16180, AT4G16190, AT4G16195, AT4G16235, AT4G16355, AT4G16400, AT4G16470,
AT4G16475, AT4G16530, AT4G16650, AT4G16680, AT4G16710, AT4G16800, AT4G16840, AT4G17098, AT4G17215, AT4G17280, AT4G17350, AT4G17453, AT4G17480, AT4G17486, AT4G17612, AT4G17660, AT4G17690, AT4G17700, AT4G17765, AT4G17850, AT4G17910, AT4G17940, AT4G17998, AT4G18000, AT4G18205,
AT4G18250, AT4G18501, AT4G18596, AT4G18840, AT4G18900, AT4G19220, AT4G19250, AT4G19370, AT4G19460, AT4G19610, AT4G19645, AT4G19720, AT4G19860, AT4G19865, AT4G19900, AT4G19910, AT4G19970, AT4G20100, AT4G20160, AT4G20200, AT4G20290, AT4G20470, AT4G20770, AT4G20820, AT4G20920,
AT4G21170, AT4G21213, AT4G21215, AT4G21216, AT4G21240, AT4G21450, AT4G21700, AT4G21705, AT4G21865, AT4G21903, AT4G22030, AT4G22190, AT4G22212, AT4G22280, AT4G22285, AT4G22470, AT4G22520, AT4G22530, AT4G22592, AT4G22640, AT4G22753, AT4G22760, AT4G22770, AT4G22840, AT4G22850,
AT4G23030, AT4G23090, AT4G23271, AT4G23330, AT4G23350, AT4G23370, AT4G23440, AT4G23490, AT4G23493, AT4G23610, AT4G23720, AT4G23770, AT4G23860, AT4G23915, AT4G23970, AT4G24050, AT4G24090, AT4G24130, AT4G24160, AT4G24265, AT4G24290, AT4G24300, AT4G24310, AT4G24320, AT4G24600,
AT4G24710, AT4G24730, AT4G24780, AT4G24840, AT4G24970, AT4G25030, AT4G25160, AT4G25225, AT4G25370, AT4G25390, AT4G25400, AT4G25580, AT4G25690, AT4G25692, AT4G25890, AT4G25900, AT4G25920, AT4G26040, AT4G26130, AT4G26290, AT4G26380, AT4G26480, AT4G26810, AT4G26830, AT4G26940,
AT4G27120, AT4G27435, AT4G27480, AT4G27620, AT4G27640, AT4G27654, AT4G27657, AT4G27740, AT4G27745, AT4G27840, AT4G27850, AT4G28068, AT4G28070, AT4G28085, AT4G28100, AT4G28150, AT4G28160, AT4G28162, AT4G28170, AT4G28310, AT4G28340, AT4G28350, AT4G28380, AT4G28420, AT4G28450,
AT4G28460, AT4G28550, AT4G28564, AT4G28570, AT4G28703, AT4G28706, AT4G28780, AT4G29050, AT4G29090, AT4G29260, AT4G29440, AT4G29450, AT4G29680, AT4G29710, AT4G29735, AT4G29780, AT4G29950, AT4G30020, AT4G30090, AT4G30150, AT4G30310, AT4G30390, AT4G30490, AT4G30600, AT4G30620,
AT4G30630, AT4G30640, AT4G30825, AT4G31000, AT4G31130, AT4G31280, AT4G31450, AT4G31460, AT4G31650, AT4G31830, AT4G31875, AT4G31880, AT4G31960, AT4G31985, AT4G32000, AT4G32105, AT4G32360, AT4G32460, AT4G32630, AT4G32680, AT4G32700, AT4G32790, AT4G32924, AT4G32960, AT4G32970,
AT4G32990, AT4G33060, AT4G33100, AT4G33130, AT4G33140, AT4G33230, AT4G33420, AT4G33565, AT4G33620, AT4G33830, AT4G33890, AT4G34090, AT4G34150, AT4G34180, AT4G34270, AT4G34280, AT4G34300, AT4G34400, AT4G34420, AT4G34450, AT4G34480, AT4G34560, AT4G34730, AT4G34840, AT4G34880,
AT4G34960, AT4G35070, AT4G35120, AT4G35170, AT4G35220, AT4G35270, AT4G35380, AT4G35610, AT4G35670, AT4G35720, AT4G35733, AT4G35910, AT4G35985, AT4G35987, AT4G36140, AT4G36150, AT4G36170, AT4G36197, AT4G36210, AT4G36390, AT4G36470, AT4G36500, AT4G36520, AT4G36550, AT4G36610,
AT4G36700, AT4G36945, AT4G36988, AT4G37030, AT4G37100, AT4G37180, AT4G37230, AT4G37380, AT4G37550, AT4G37700, AT4G37710, AT4G37900, AT4G38215, AT4G38350, AT4G38405, AT4G38410, AT4G38480, AT4G38545, AT4G38550, AT4G38780, AT4G38781, AT4G38790, AT4G38900, AT4G39050, AT4G39280,
AT4G39530, AT4G39580, AT4G39630, AT4G39670, AT4G39745, AT4G39820, AT4G39830, AT4G39930, AT4G39986, AT4G40000, AT4G40020, AT5G01150, AT5G01225, AT5G01570, AT5G01660, AT5G01670, AT5G01732, AT5G01750, AT5G01960, AT5G02050, AT5G02240, AT5G02670, AT5G02680, AT5G03140, AT5G03250,
AT5G03320, AT5G03370, AT5G03380, AT5G03390, AT5G03610, AT5G03710, AT5G03775, AT5G03900, AT5G03905, AT5G04000, AT5G04070, AT5G04250, AT5G04730, AT5G04760, AT5G04780, AT5G04830, AT5G05050, AT5G05090, AT5G05140, AT5G05190, AT5G05430, AT5G05710, AT5G05965, AT5G06260, AT5G06450,
AT5G06480, AT5G06540, AT5G06610, AT5G06630, AT5G06660, AT5G06670, AT5G06930, AT5G06970, AT5G06990, AT5G07020, AT5G07040, AT5G07150, AT5G07315, AT5G07360, AT5G07400, AT5G07410, AT5G07620, AT5G07770, AT5G07790, AT5G07800, AT5G07820, AT5G07870, AT5G07940, AT5G07980, AT5G08180,
AT5G08310, AT5G08350, AT5G08430, AT5G08450, AT5G08460, AT5G08480, AT5G08520, AT5G08580, AT5G08630, AT5G08650, AT5G08660, AT5G09370, AT5G09510, AT5G09630, AT5G10040, AT5G10070, AT5G10110, AT5G10120, AT5G10130, AT5G10150, AT5G10400, AT5G10410, AT5G10455, AT5G10460, AT5G10530,
AT5G10540, AT5G10605, AT5G10660, AT5G10690, AT5G10695, AT5G10740, AT5G10820, AT5G10830, AT5G10880, AT5G10946, AT5G10990, AT5G11000, AT5G11020, AT5G11027, AT5G11090, AT5G11140, AT5G11220, AT5G11290, AT5G11310, AT5G11340, AT5G11360, AT5G11370, AT5G11500, AT5G11720, AT5G11830,
AT5G11880, AT5G11970, AT5G12010, AT5G12060, AT5G12110, AT5G12120, AT5G12300, AT5G12420, AT5G12890, AT5G13030, AT5G13210, AT5G13250, AT5G13310, AT5G13360, AT5G13590, AT5G13600, AT5G13620, AT5G13890, AT5G13950, AT5G14260, AT5G14410, AT5G14510, AT5G14602, AT5G14700, AT5G14710,
AT5G14850, AT5G14860, AT5G14980, AT5G15030, AT5G15080, AT5G15550, AT5G15640, AT5G15740, AT5G15870, AT5G15880, AT5G16070, AT5G16140, AT5G16170, AT5G16230, AT5G16280, AT5G16700, AT5G16730, AT5G16800, AT5G16870, AT5G16980, AT5G17000, AT5G17262, AT5G17380, AT5G17390, AT5G17610,
AT5G17680, AT5G17760, AT5G17970, AT5G18210, AT5G18360, AT5G18370, AT5G18470, AT5G18500, AT5G18510, AT5G18590, AT5G18630, AT5G18750, AT5G19172, AT5G19230, AT5G19290, AT5G19300, AT5G19340, AT5G19350, AT5G19440, AT5G19490, AT5G19500, AT5G19640, AT5G19700, AT5G19830, AT5G19880,
AT5G20050, AT5G20060, AT5G20100, AT5G20200, AT5G20600, AT5G20610, AT5G21070, AT5G21090, AT5G21125, AT5G21130, AT5G22160, AT5G22270, AT5G22280, AT5G22450, AT5G22540, AT5G22545, AT5G22560, AT5G22680, AT5G22690, AT5G22788, AT5G22850, AT5G22890, AT5G22920, AT5G22930, AT5G23340,
AT5G23510, AT5G23520, AT5G24040, AT5G24165, AT5G24180, AT5G24200, AT5G24210, AT5G24220, AT5G24240, AT5G24250, AT5G24610, AT5G24940, AT5G25040, AT5G25050, AT5G25080, AT5G25260, AT5G25270, AT5G25290, AT5G25320, AT5G25422, AT5G25440, AT5G25450, AT5G25585, AT5G25790, AT5G25800,
AT5G25820, AT5G25860, AT5G26050, AT5G26180, AT5G26220, AT5G26250, AT5G26630, AT5G26717, AT5G26749, AT5G26770, AT5G26800, AT5G27238, AT5G27510, AT5G27690, AT5G27730, AT5G27820, AT5G27890, AT5G27970, AT5G28310, AT5G28320, AT5G28630, AT5G28690, AT5G28823, AT5G28910, AT5G29624,
AT5G32450, AT5G33330, AT5G34829, AT5G35200, AT5G35560, AT5G35580, AT5G35890, AT5G36228, AT5G36925, AT5G36930, AT5G36980, AT5G37010, AT5G37030, AT5G37040, AT5G37160, AT5G37210, AT5G37250, AT5G37350, AT5G37450, AT5G37473, AT5G37474, AT5G37485, AT5G37490, AT5G37667, AT5G37670,
AT5G37740, AT5G37980, AT5G38000, AT5G38010, AT5G38020, AT5G38030, AT5G38210, AT5G38212, AT5G38250, AT5G38270, AT5G38300, AT5G38310, AT5G38340, AT5G38440, AT5G38510, AT5G38520, AT5G38600, AT5G38610, AT5G38670, AT5G38760, AT5G38820, AT5G38900, AT5G38905, AT5G38920, AT5G38990,
AT5G39000, AT5G39010, AT5G39020, AT5G39090, AT5G39250, AT5G39365, AT5G39370, AT5G39471, AT5G39490, AT5G39580, AT5G39581, AT5G39630, AT5G39670, AT5G39770, AT5G39850, AT5G39990, AT5G40030, AT5G40080, AT5G40460, AT5G40510, AT5G40540, AT5G40590, AT5G40595, AT5G40680, AT5G40690,
AT5G40810, AT5G40910, AT5G40960, AT5G40970, AT5G40980, AT5G40981, AT5G41071, AT5G41100, AT5G41140, AT5G41170, AT5G41180, AT5G41250, AT5G41550, AT5G41660, AT5G41670, AT5G41675, AT5G41680, AT5G41740, AT5G41750, AT5G41774, AT5G41780, AT5G41800, AT5G41810, AT5G41860, AT5G41920,
AT5G41992, AT5G42010, AT5G42050, AT5G42140, AT5G42330, AT5G42420, AT5G42440, AT5G42560, AT5G42610, AT5G42830, AT5G43175, AT5G43180, AT5G43211, AT5G43440, AT5G43570, AT5G43680, AT5G43755, AT5G43830, AT5G43960, AT5G44090, AT5G44230, AT5G44290, AT5G44320, AT5G44330, AT5G44375,
AT5G44380, AT5G44390, AT5G44400, AT5G44470, AT5G44550, AT5G44568, AT5G44575, AT5G44580, AT5G44582, AT5G44585, AT5G44600, AT5G44660, AT5G44720, AT5G44730, AT5G44860, AT5G44910, AT5G44920, AT5G44970, AT5G44973, AT5G44990, AT5G45000, AT5G45210, AT5G45275, AT5G45428, AT5G45430,
AT5G45440, AT5G45460, AT5G45470, AT5G45475, AT5G45480, AT5G45540, AT5G45580, AT5G45660, AT5G45780, AT5G45973, AT5G46070, AT5G46080, AT5G46130, AT5G46140, AT5G46230, AT5G46260, AT5G46310, AT5G46320, AT5G46450, AT5G46510, AT5G46610, AT5G46710, AT5G46780, AT5G46871, AT5G46890,
AT5G46950, AT5G46960, AT5G47150, AT5G47180, AT5G47250, AT5G47260, AT5G47390, AT5G47480, AT5G47660, AT5G47700, AT5G47710, AT5G47730, AT5G47740, AT5G47980, AT5G48440, AT5G48540, AT5G48605, AT5G48675, AT5G48680, AT5G48770, AT5G48780, AT5G48800, AT5G48860, AT5G48940, AT5G49000,
AT5G49350, AT5G49420, AT5G49525, AT5G49555, AT5G49580, AT5G49610, AT5G49690, AT5G49760, AT5G49770, AT5G49780, AT5G49920, AT5G49945, AT5G49950, AT5G50010, AT5G50011, AT5G50012, AT5G50030, AT5G50040, AT5G50220, AT5G50270, AT5G50760, AT5G50830, AT5G51105, AT5G51160, AT5G51180,
AT5G51190, AT5G51400, AT5G51470, AT5G51490, AT5G51590, AT5G51620, AT5G51650, AT5G51730, AT5G51800, AT5G51830, AT5G51880, AT5G52140, AT5G52390, AT5G52530, AT5G52690, AT5G52720, AT5G52740, AT5G52800, AT5G52810, AT5G52882, AT5G52890, AT5G52901, AT5G52930, AT5G52950, AT5G52960,
AT5G53030, AT5G53050, AT5G53070, AT5G53080, AT5G53110, AT5G53220, AT5G53320, AT5G53330, AT5G53486, AT5G53540, AT5G53710, AT5G53720, AT5G53905, AT5G53910, AT5G53940, AT5G53990, AT5G54170, AT5G54350, AT5G54365, AT5G54480, AT5G54530, AT5G54720, AT5G54760, AT5G54780, AT5G54860,
AT5G54980, AT5G55040, AT5G55055, AT5G55056, AT5G55060, AT5G55100, AT5G55131, AT5G55132, AT5G55150, AT5G55270, AT5G55350, AT5G55460, AT5G55560, AT5G55600, AT5G55610, AT5G55660, AT5G55970, AT5G56190, AT5G56260, AT5G56350, AT5G56369, AT5G56452, AT5G56560, AT5G56570, AT5G56770,
AT5G56890, AT5G56960, AT5G56980, AT5G57000, AT5G57035, AT5G57040, AT5G57070, AT5G57120, AT5G57230, AT5G57300, AT5G57480, AT5G57500, AT5G57535, AT5G57625, AT5G57640, AT5G57730, AT5G57747, AT5G57750, AT5G57820, AT5G57910, AT5G58090, AT5G58100, AT5G58375, AT5G58412, AT5G58610,
AT5G58620, AT5G58660, AT5G58720, AT5G58740, AT5G58750, AT5G58784, AT5G58787, AT5G58950, AT5G59190, AT5G59260, AT5G59270, AT5G59410, AT5G59613, AT5G59616, AT5G59650, AT5G59660, AT5G59680, AT5G59700, AT5G59790, AT5G59940, AT5G59945, AT5G59990, AT5G60000, AT5G60010, AT5G60250,
AT5G60260, AT5G60270, AT5G60280, AT5G60310, AT5G60320, AT5G60350, AT5G60530, AT5G60570, AT5G60580, AT5G60615, AT5G60680, AT5G60750, AT5G60760, AT5G60820, AT5G61110, AT5G61120, AT5G61170, AT5G61260, AT5G61330, AT5G61340, AT5G61370, AT5G61470, AT5G61490, AT5G61520, AT5G61530,
AT5G61560, AT5G61620, AT5G61660, AT5G61670, AT5G61970, AT5G62130, AT5G62140, AT5G62260, AT5G62420, AT5G62440, AT5G62460, AT5G62560, AT5G62620, AT5G62650, AT5G62660, AT5G62710, AT5G62930, AT5G63120, AT5G63130, AT5G63168, AT5G63225, AT5G63490, AT5G63500, AT5G63680, AT5G63900,
AT5G63930, AT5G64100, AT5G64180, AT5G64380, AT5G64420, AT5G64540, AT5G64541, AT5G64710, AT5G64830, AT5G65166, AT5G65180, AT5G65440, AT5G65480, AT5G65490, AT5G65495, AT5G65500, AT5G65620, AT5G65860, AT5G65880, AT5G65920, AT5G65950, AT5G65980, AT5G66070, AT5G66270, AT5G66330,
AT5G66340, AT5G66390, AT5G66480, AT5G66490, AT5G66550, AT5G66590, AT5G66600, AT5G66670, AT5G66675, AT5G66740, AT5G66910, AT5G67000, AT5G67340, AT5G67350, AT5G67630, ATAUX2-11, ATB BETA, ATB' GAMMA, ATBETAFRUCT4, ATCHX7, ATCRT1, ATE1, ATECP31, ATERDJ2B, ATG12A,
ATG2, ATG8E, ATH13, ATH9, ATHM2, ATI2, AtIPCS2, ATL3, ATM, ATM1, ATMDAR2, ATMPK8, ATN1, ATPC2, ATPI4K ALPHA, ATPMEPCRC, ATPQ, ATR2, ATRBP45C, ATSAC1B, ATSIK, ATSTE14B, ATSYTF, ATX1, AUG1,
AZG1, AZG2, B120, BAK1, BAM4, BAP2, BASS2, BBM, BBX13, BBX14, BBX15, BBX19, BBX30, BCS1, BG1, BGAL15, BGAL4, BGL2, BGLU27, BGLU32, BGLU6, BGLU9, bHLH071, bHLH115, BHLH92,
BIA1, BIK1, BIN2, BIO1, BIP2, BIR1, BKI1, BLH5, BME3, BOB1, BON2, BOP2, BPC5, BPEp, BPM5, BRG1, BRG3, BRIZ1, BRIZ2, BRK1, BRL3, BSK4, BSK6, BSK8, BSL1,
BSU1, BT5, BXL3, BZIP17, bZIP2, bZIP23, BZIP27, BZIP28, bZIP43, bZIP5, BZIP60, bZIP70, CA2, CAD1, CAD5, CAD6, CAD9, CAF1a, CAF1b, CalS7, CAM3, CAM9, Cand1, Cand6, Cand7,
CARA, CARB, CASP5, CAX4, CAX5, CB5-A, CB5-C, CB5-E, CBL1, CBL6, CBL7, CBR, CCB4, CCH, CCOAMT, CCP3, CCR1, CCR2, CCR3, CCS52A2, CCX4, CDA1, CDC20.5, CDC48, CDL1,
CDSP32, CDT1B, CEF, CENP-C, CEP1, CER7, CER9, CERK1, CES, CES101, CESA2, CF9, CHIA, ChiC, CHR17, chr31, CHX16, CHX24, CHX26, CHX27, CHX9, CHY1, CID10, CINV2, CIPK13,
CIPK16, CIPK18, CIPK21, CIPK4, CIPK7, CIPK8, CK1, CKB3, CKI1, ckl12, CKL2, ckl4, CKS, CKX4, CLE1, CLE17, CLE18, CLE19, CLE41, CLE43, CLE44, CLE5, CLE6, CLPR1, CM2,
CML11, CMPG2, CNBT1, CNGC10, CNGC11, CNGC13, CNGC17, CNGC3, CNGC8, CNI1, CNX5, COBL7, COI1, COR15A, COR27, CP1, CP12-2, CP31B, CPB, CPC, CPISCA, CPK1, CPK21, CPK23, CPK30,
CPK31, CPK32, CPK33, CPK7, CPR5, CPSF160, CPT, cPT1, CRB, CRCK1, CRCK3, CRF12, CRK10, CRK11, CRK12, CRK13, CRK14, CRK18, CRK19, CRK2, CRK20, CRK23, CRK24, CRK25, CRK27,
CRK28, CRK3, CRK31, CRK32, CRK36, CRK38, CRK5, CRL2, CRLK1, CRR22, CSLA14, CSLB01, CSLC04, CSLD5, CSLD6, CSLG1, CSLG2, CSN5A, CSN6A, CSN6B, CST, CT-BMY, CTEXP, CTL2, CUL2,
CWINV2, CYC3B, CYCA2;3, CYCA3;4, CYCB2;2, CYCB2;4, CYCD2;1, CYCD4;1, CYCP2;1, CYP702A3, CYP704A1, CYP705A12, CYP705A22, CYP705A23, CYP705A33, CYP705A4, CYP705A8, CYP706A4, CYP708A2, CYP715A1, CYP71A21, CYP71A22, CYP71B23, CYP71B24, CYP71B3,
CYP71B34, CYP71B38, CYP71B4, CYP71B7, CYP721A1, CYP722A1, CYP72A8, CYP72A9, CYP76C4, CYP76C5, CYP76C6, CYP76C7, CYP78A8, CYP81D2, CYP81D3, CYP81D7, CYP81D8, CYP81H1, CYP81K1, CYP82C2, CYP82C3, CYP83B1, CYP86A4, CYP86C3, CYP89A2,
CYP89A5, CYP91A2, CYP94B1, CYP96A1, CYP96A13, CYP98A3, CYSC1, CYSD1, CYT1, CZF1, D2HGDH, DA1, DAR6, DAR7, DAW1, DAZ2, DCL3, DCP5, DDI1, DEG12, DEK1, DEL1, DELTA-TIP, DFD, DGAT3,
DGK2, DGK4, DIN9, DL1, DL1B, DL1C, DLAH, DME, DML3, DMP1, DMT2, DOF2, DREB2C, DRL1, DUF4, DUF6, DUR3, DUT1, DWA3, DWF4, EB1a, EC1.4, ECA2, ECB2, EDA16,
EDA18, EDA21, EDA3, EDA32, EDA36, EDA39, EDA8, EDE1, EDL1, EDL2, EDR1, EDR2, EDS1, EDS5, EER4, EHD2, EIF4A-2, EIF4A1, EIF4B1, eIF6A, ELC-Like, ELF4, ELF4-L1, ELF4-L4, ELF5A-3,
ELIP2, ELO1, EM1, emb1211, EMB1290, emb1379, emb1381, EMB1444, emb1507, EMB1789, emb1974, emb2170, EMB2219, EMB2279, EMB2421, emb2726, EMB2744, EMB2745, emb2746, EMB2759, EMB2766, EMB2768, EMB2816, EMB3123, EMB3129,
EMB3137, EMB3147, EML1, EML3, ENODL1, ENODL10, ENODL11, ENODL12, ENODL16, ENODL17, ENODL22, ENODL5, ENP, EP1, EP3, EPC1, EPF1, ERCC1, ERD1, ERD2, ERD2B, ERD4, ERD5, ERD6, ERF14,
ERF2, ERF53, ERG28, ERO1, ERO2, ESP, ET2, ETG1, EXL6, EXLA3, EXO70A3, EXO70B2, EXO70C2, EXO70E2, EXO70F1, EXO70H1, EXO70H2, EXO70H4, EXPA1, EXPA10, EXPA14, EXPA23, EXPA4, EXPB1, EXT-like,
FAB1C, FAB1D, FAH1, FANCM, FAP1, FAR4, FATB, FBS3, FBW2, FD, FdC1, FDM1, FDM3, FER4, FEZ, FH19, FH4, Fh5, FH6, FH8, FIP1, FLD, FLOT1, FLS1, FLS3,
FLS4, FMO GS-OX1, FP6, FQR1, FRA8, FRK1, FRL1, FRL2, FRO3, FRS2, FRS4, FRU, FTSH1, FUS3, FUT4, FUT6, FYD, G-TMT, G18F, G3Pp1, G3Pp3, G6PD4, G6PD5, G6PD6, GA2OX2,
GA2OX4, GAD, GAD4, GAE3, GALS3, GAMMA CAL1, GAMMA-H2AX, GAMT2, GASA1, GASA4, GASA5, GAT1_2.1, GATA13, GATA16, GATA26, GATA27, GATA3, GATL2, GAUT7, GB1, GCD1, GCN2, GCP4, GCS1, GDU1,
GDU2, GDU6, GER1, GER2, GFAT, GGPS4, GH9A4, GH9B10, GH9B13, GH9B16, GH9B17, GH9B8, GH9C2, GIK, GL22, GLB1, GLB3, GLE1, GLIP1, GLIP4, GLIP5, GLN1;4, GLOX1, GLP4, GLP5,
GLR1.1, GLR1.3, GLR1.4, GLR2.1, GLR2.4, GLR2.5, GLR2.6, GLR2.7, GLR2.8, GLTP2, GLUR2, GMD1, GMII, GNC, GolS2, GolS4, GONST4, GOS11, GP ALPHA 1, GPAT6, GPAT9, GPCR, GPX2, GPX3, GPX7,
GRF6, GRF7, GRF8, GRP19, GRP2, GRP2B, GRP3S, GRP9, GRXS13, GS2, GSA1, GSA2, GSK1, GSO2, GSR 1, GSTF10, GSTF2, GSTF6, GSTF7, GSTL1, GSTU10, GSTU11, GSTU23, GSTU3, GSTU7,
GSTU8, GSTU9, GT18, GTR1, GTR2, GUN4, GUS2, HA7, HA9, HAC4, HAC5, HAE, HAG2, HAOX1, HAP13, HAP8, HAT1, HAT14, HAT22, HAT9, HB-2, HB1, HB17, HB18, HB23,
HB24, HB4, HB5, HB52, HBI1, HBP5, HCEF1, HCF107, HCHIB, HCT, hda17, HDG1, HDG7, HDH, HDK, HDS, HEMA2, HIPP22, HIR2, HISN6B, HIT1, HKT1, HLECRK, HLL, HMG1,
HMGB4, HO3, HO4, HOL2, HOS3-1, HPT1, HR1, HR2, HR4, HSF4, HSI2, HSP101, Hsp70-2, HVA22A, HVA22B, HVA22C, HVA22F, HWI1, HXK2, I-2, IAA13, IAA2, IAA30, IAA7, IAGLU,
IAR4, IBS1, ICK6, IDA, IDD1, IDD12, IDD2, IDL1, IDL3, IGMT4, IIL1, IKU2, ILA, ILL2, ILL3, ILR2, ILR3, IMPA-7, IMPA-9, INT3, INT4, IOS1, IP5PII, iPGAM1, iPGAM2,
IPK2a, IQD11, IQD14, IQD18, iqd21, IQD23, IREG3, IRT2, IRX1, ISU1, IWS1, J2, J20, J3, JAC1, JAL34, JAR1, JASON, JAZ1, JAZ6, JAZ8, KAC1, KAN, KAN3, KAT3,
KCS12, KCS15, KCS18, KCS5, Kin3, KIPK, KNAT3, KNAT4, KNAT5, KOR2, KT1, KT2/3, KTI1, KUP10, KUP9, LAC10, LAC11, LAC17, LACS3, LACS4, LAG13, LAP6, LARP1a, LARP6a, LBD1,
LBD11, LBD15, LBD21, LBD22, LBD26, LBD35, LBD5, LBD8, LBO1, LCAT3, LCR12, LCR21, LCR22, LCR24, LCR25, LCR29, LCR33, LCR36, LCR37, LCR38, LCR39, LCR40, LCR46, LCR47, LCR54,
LCR59, LCR6, LCR60, LCR64, LCR9, LEA14, LEA7, LECRKA4.1, LECRKA4.2, LECRKA4.3, LEJ1, LETM2, LFY, LHB1B1, LHB1B2, LHCB2.2, LHCB3, LHT1, LHT7, LHY, LLG3, LOB, LOG3, LOG4, LOG5,
LOG7, LOH1, LOH2, LOL2, LOX1, LOX3, LPA1, LPA3, LPPepsilon1, LPPepsilon2, LPPgamma, LpxD1, LRS1, LSD1, LSF1, LSH2, LSH4, LSM1B, LSM3A, LUH, LUL3, LUL4, LUT1, LYK4, LYK5,
LYM2, MAB1, MAF5, MAKR6, MAML-4, maMYB, MAP1B, MAP2A, MAPKKK14, MAPKKK20, MAPKKK21, MAPR3, MBD10, MBF1B, MBR1, MC2, MC3, MC8, MCA2, MDAR1, MDAR4, MDHAR, MEB2, MED10A, MED31,
MED6, MEE13, MEE16, MEE22, MEE3, MEE32, MEE39, MEE47, MEE56, MEF3, MEK1, MEKK1, MES1, MES12, MES14, MES15, MET1, MGH3, MGL, MGP, MGT5, MIF2, MIM, MIOX2, MIOX4,
MIPS1, MIR158b, MIR166e, MIR168a, MIR169e, MIR169f, MIR169h, MIR172b, MIR173, MIR319a, MIR390a, MIR394b, MIR395a, MIR395b, MIR396b, MIR398a, MIR399a, MIR426, MIR771, MIR773a, MIR777, MIR778, MIR781a, MIR827, MIR828,
MIR829, MIR830, MIR836, MIR839, MIR842, MIR845a, MIR851, MIR862, MIR867, MIR870, MKK2, MKK4, MKK8, MKS1, ML2, MLO10, MLO12, MLO14, MLO15, MLO2, MLO4, MLP165, MLP168, MLP28, MLP328,
MMD1, mMDH1, MNS3, MOB1-like, MOS11, MPK17, MPK18, MPK2, MRE11, MRPL11, MS2, MS5, MSD1, mSFC1, MSI1, MSRB2, MSRB8, MSRB9, MTHFR1, MTM2, MTP11, MTPA1, MUB4, MUM4, MUR1,
MUR4, MVD1, MYA1, MYB1, MYB10, MYB102, MYB107, MYB108, MYB109, MYB118, MYB119, MYB12, MYB16, MYB19, MYB2, MYB23, MYB3R-3, MYB41, MYB48, MYB49, MYB50, MYB58, MYB6, MYB64, MYB84,
MYB86, MYB87, MYB89, MYB9, MYC3, NAC001, NAC023, NAC042, NAC044, NAC052, NAC062, NAC064, NAC074, NAC076, NAC077, NAC085, NAC094, NAC096, NAC105, NAC2, NAC6, NACA5, NAD-ME2, NADK2, NAGS2,
NAK, NAP1;3, NAP1;4, NAP7, NAXT1, NCBP, NCS1, NDB4, NDL2, NDPK2, NEK2, NEK5, Nek7, NF-YA6, NF-YB12, NF-YB5, NF-YC12, NF-YC3, NF-YC7, NFU1, NHL1, NHL25, NHL8, NHO1, NIA1,
NIA2, NiaP, NIH, NIMIN-2, NIMIN-3, NIMIN1, NIP1;2, NIP2;1, NIP3;1, NIP4;2, NIP5;1, NLA, nMAT1, NodGS, NOI, NOP10, NOV, NP1, nPAP, NPC1, NPL41, NPR3, NPR4, NPY3, NPY5,
NRAMP5, NRP1, NRP2, NRPB10, NRPB12, NRPB7, NRPB8A, NRPE7, NRT1.1, NRT2.2, NS1, NSH3, NSL1, NSN1, NSP2, NTMC2T4, NTMC2T6.1, NTMC2T6.2, NTT1, NUDT2, NUDT22, NUDT5, NUDT6, NUDX1, NUDX25,
NUDX26, NVL, OASA1, OASA2, OASB, OASC, OBE2, OCT2, OCT6, OEP6, OFP8, OGG1, OLI2, OPCL1, OPT4, OPT6, OPT9, ORC2, ORP3C, ORP4A, OSB3, OTP86, OVA5, P1R1, P4H2,
P4H5, PA200, PAA1, PAE1, PAKRP1, PANK1, PANK2, PAP1, PAP10, PAP19, PAP20, PAP22, PAP23, PAP25, PAP28, PAP8, PAP9, PAPS2, PAPS3, PARG2, PAT1, PBL1, PBS2, PC-MYB1, PCR2,
PCS1, PCS2, PDE149, PDE320, PDE329, PDE337, PDF2, PDF2.1, PDF2.5, PDIL1-2, PDIL1-6, PDK, PDLP4, PDLP7, PDLP8, PDS3, PDX2, pEARLI4, PEN3, PEPKR1, PEPR1, PEPR2, PER4, PERK10, PERK15,
PERK9, PES2, PEX11A, PEX5, PFA-DSP3, PFK3, PFT1, PGAZAT, PGGT-I, PGIP1, PGL34, PGSIP3, PGSIP7, PGSIP8, PH1, PHB3, PHB4, PHS1, PHT1;2, PHT1;3, PHT1;6, PHT1;9, PHT3;2, PHT4;3, PHT4;6,
PHYE, PI-4KBETA1, PIL1, PIL6, PIN1, PIP1C, PIP3, PIP5K3, PIRL1, PIRL2, PIRL4, PIRL5, PIRL6, PIS2, PK1B, PLA-I{beta]2, PLAT3, PLC1, PLC5, PLDALPHA3, PLDBETA1, PLL1, PLL2, PLL3, PLL4,
PLL5, PLP5, PME31, PME61, PMEI1, PMEI5, PNP-A, PnsL4, POLA2, POLD3, Pol{lambda}, PP2-A10, PP2-A15, PP2-A3, PP2-A5, PP2-A7, PP2-A9, PP2-B1, PP2-B5, PP2-B6, PP2-B8, PP2AA2, PP2C5, PP2CG1, PPa4,
PPC1, PPC2, PPC4, PPD5, PPI2, pPLAIIIbeta, PPX2, PR1, PRA1.F4, PRA1.G2, PRD3, PRL, PRMT4A, PROPEP1, PROPEP3, PROPEP6, PROT2, PRP4, PRP40A, PRX52, PRXCB, PSBQ-2, PSBR, PSBW, PSD1,
PSF1, PSK1, PSK5, PSK6, PSKR1, PSKR2, PSRP3/1, PSY1, PSY1R, PTAC12, PTAC15, PTAC18, PTR4, PUB12, PUB13, PUB14, PUB17, PUB22, PUB23, PUB24, PUB29, PUB43, PUB54, PUM13, PUM23,
PUM24, PUM6, PUP10, PUP14, PUP7, PUP8, PUX2, PWP2, PXY, PYD2, PYK10, PYL4, PYRB, QRT3, QS, QSOX1, RABA1b, RABA1e, RABA5d, RABA6b, RABG3B, RABH1d, RAD51C, RALFL11, RALFL18,
RALFL29, RALFL30, RALFL31, RANBP1, RAP2.10, RAP2.7, RAP2.9, RAPTOR2, RARE1, RAV2, RAX2, RBK1, RBL1, RBL6, RBOHA, RBOHD, RBP-DR1, RCD1, RD26, RDUF1, RDUF2, RECA1, RECA2, REM1, RFL1,
RFO1, RFR1, RGE1, RGF1, RGF2, RGF7, RGL3, RGLG2, RGS1, RGXT2, RHD2, RHD3, RHF1A, RHM1, RHS19, RIN13, RIN2, RIN3, RIN4, RK1, RK2, RK3, RKD3, RKD4, RKF3,
RL3, RLK1, RLK4, RLP11, RLP13, RLP14, RLP15, RLP2, RLP20, RLP21, RLP22, RLP24, RLP28, RLP30, RLP34, RLP35, RLP36, RLP38, RLP44, RLP47, RLP50, RLP53, RLP56, RLP7, RLT2,
RMA2, RNR1, ROD1, ROPGEF1, ROPGEF14, ROPGEF5, RPA70D, RPK1, RPL12-C, RPL16A, RPL4, RPM1, RPN12b, RPP27, RPS14, rps15ae, RPS2, RPS4, RPS6, RPT2a, RPT6A, RR10, RRA3, RRP41L, RRS1,
RRTF1, RSH1, RSH4, RSR4, RTFL1, RTFL11, RTFL12, RTFL2, RTFL6, RTFL7, RTH, RTL1, RTL2, RUS3, RVE8, RWA2, RXW8, S6K2, SAC3B, SAD1, SAE2, SAG20, SAG21, SAG24, SAP10,
SAP5, SAUL1, SAUR21, SAUR29, SAY1, SBH2, SBT3.5, SBT5.4, SCAR4, SCE1, SCL1, SCL13, SCL3, SCN1, SCPL12, SCPL15, scpl18, SCPL19, scpl22, SCPL27, scpl39, scpl41, scpl46, SCR, SCRL10,
SCRL12, SCRL19, SCRL20, SCRL21, SCRL24, SCRL9, SD2-5, SDG37, SDH2-3, SDH6, SDR3, SDR5, SE, SEC, SEC14, SEC5A, SEC5B, SEC8, SEH, SEN2, SERK5, SERPIN1, SETH3, SFC, SFH3,
SGT, SGT1A, SHB1, SHI, SHOC1, SHP2, SIB2, SIEL, SINAT2, SIP1, SIP1A, SK 11, SK2, SK32, SK6, SKdZeta, SKIP16, sks12, sks14, sks3, sks4, SKS6, sks8, sks9, SLD1,
SLK1, SLP1, SLY2, SMT2, SNAP29, SNAP33, SNL3, SnRK1.3, SNRK2.1, SNRK2.3, SNRK2.4, SNRK2.5, SOBIR1, SOFL1, SP1L3, SP1L4, SPC98, SPI, SPL1, SPL12, SPP1, SPP2, SPPA, SPPL4, SPT42,
SPX1, SQD1, SQP1, SRC2, SRF3, SRF5, SRFR1, SRG1, SRP3, SRS2, SSL3, ST4B, STIPL1, STM, STN7, STO, STT3A, STY8, STZ, SUC8, SUF4, SULTR1;3, SULTR3;5, SUMO1, SUN1,
SUR1, SUS1, SUVH4, SUVH7, SUVR1, SUVR2, SUVR4, SVL2, SVP, SWEET2, SWEET6, SWEET7, SWEET8, SWEET9, SWI3C, SYN2, SYP111, SYP112, SYP121, SYP125, SYP32, SYP42, SYP73, SYTB, SZF1,
TAC1, TAF14, TAF4B, TAG1, TAO1, TAP46, TAR1, TAS1A, TAS1B, TAS1C, TAS2, TAS3b, TASIR-ARF, TAT3, TAT7, TBL10, TBL15, TBL21, TBL23, TBL28, TBL30, TBL37, TBP1, TCH3, TCL2,
TCP1, TCP20, TCP3, TCP8, TDR1, TEJ, TEL1, TET13, TET4, TET5, TFIIS, TFL1, TGA1, TGA3, TGA9, TGG3, TH8, THA1, THIC, THO7, THX, TI1, TIF3H1, TIM23-3, TIP1,
TLP1, TLP10, TMKL1, TMN1, TMT3, TOC34, TOC64-V, TOC75-III, TOM22-V, TOPP2, TOPP8, TOR, TPP, TPPC, TPPG, TPPI, TPR10, TPR12, TPR13, TPR15, TPR3, TPR6, TPS10, TPS11, TPS12,
TPS14, TPS21, TPS9, TRFL10, TRFL5, TRI, TRM10, TRM18, TRM3, TRM34, TRM4, TRM5, TRP1, TRX-M4, TSA1, TSBtype2, TSD2, TT1, TT10, TT12, TT2, TTA1, TTL, TTL3, TTL4,
TUB1, TUBG1, TWD1, TY1, U12, U2.2, U2.5, U2B'', U6-26, UBA 2, UBC12, UBC17, UBC25, UBC30, UBC33, UBC34, UBC36, UBC6, UBP11, UBP1A, UBP21, UBP24, UBQ3, UBQ9, UCC2,
UGE2, UGE5, UGT71C1, UGT71C5, UGT71D1, UGT73B2, UGT73B5, UGT74F1, UGT75B1, UGT76B1, UGT76C2, UGT80B1, UGT84B2, UMAMIT10, UMAMIT35, UMAMIT40, UNE2, UPL1, UPL2, UPL5, UPL7, UPS1, UPS2, UPS3, URE,
USPL1, UTR3, UTr7, UVH3, UVR8, UXS3, UXS4, UXS5, UXS6, VAMP725, VAMP728, VCL1, VDAC1, VDAC3, VFB2, VGDH2, VIK, VIP5, VLN4, VLN5, VMA10, VPS15, VPS26A, VPS35C, VPS37-1,
VPS45, VPS46.1, VPS46.2, VRN5, VSP1, VSP2, VSR5, VSR6, VTC2, VTC5, WAK4, WAKL1, WAKL10, WAKL2, WAKL4, WAKL5, WAKL6, WAVE2, WAVE5, WAVH2, WIP1, WIP4, WNK10, WNK2, WNK7,
WNK8, WOX13, WOX14, WOX4, WOX7, WOX8, WR3, WRKY11, WRKY14, WRKY15, WRKY17, WRKY19, WRKY26, WRKY28, WRKY29, WRKY30, WRKY31, WRKY33, WRKY40, WRKY41, WRKY42, WRKY50, WRKY55, WRKY75, WRKY8,
WRKY9, WTF1, XBAT33, XBAT34, XEG113, XF1, XIC, XRI1, XTH12, XTH2, XTH24, Y14, YDA, YLS2, YLS5, YLS7, YLS9, YSL5, YSL6, YSL7, YUC3, YUC4, ZAC, ZAR1, ZAT11,
ZAT7, ZCF37, ZEU1, ZF1, ZF14, ZF2, ZFHD1, ZFP5, ZIGA4, ZIP11, ZIP2, ZIP4, ZIP9, ZPR1, ZPR4, ZR3

Family: WRKY
Product: WRKY DNA-binding protein 50
GEO sample: GSM1925724
